# formation of structure involved in a symbiotic process

Organism: Macaca mulatta
Source: Gene Ontology annotations
Aspect: biological process
Evidence codes: IEA electronic annotation

The progression of an organism from an initial condition to a later condition, occurring when the organism is in a symbiotic interaction.

Genes annotated directly (1):
- NEDD4 (NEDD4 E3 ubiquitin protein ligase): involved in, IEA

Identifier: GO:0044111
Parent terms: is a biological process involved in interspecies interaction between organisms
